ZNF44 (zinc finger protein 44)
Homo sapiens, ChEA3 tissue library, urinary

Content: genes co-expressed with the factor in samples of this tissue

Co-expressed genes (300):
CTD-2554C21.2 ZNF611 ZNF493 GSTO2 ZNF280D TEX9 DYNAP TPH2 ZNF441 ZNF564 IGFL4 SPTLC3 ACOT11 DMAC2L CCDC30 HLA-L ANKRD20A19P ALPK1 EFHC1 ADAM32 PGBD2 CYP46A1 B4GALNT2 ZNF83 ZNF717
SPATA17 ZDHHC15 TRAPPC3L ZNF571 CFAP69 GOLGA2P5 CECR7 AMN1 RP11-453N18.1 TTC34 ERVW-1 TMC2 TIGD1 FAM227B NXNL2 CCDC169 INTU ZNF37A ACSF3 FBXO15 ABO EFCAB6 SZT2 SPATA6L ZNF585A
ABCA9 MTRFR RP5-1063M23.3 FRK ZNF480 CTD-2311M21.2 ZC3H11D RP11-568K15.1 ARMCX4 FAM47E C12orf76 NAALADL2 SETMAR PRDM7 NOPCHAP1 POLR1HASP ZNF429 CCDC83 AC073333.1 CAPS2 ZNF808 AP002962.1 RP11-749H20.3 ASTN2 ATXN3
CCDC144A ZNF670-ZNF695 ZNF471 DTWD1 LCN15 TEX35 NEGR1 RSRP1 RP11-124L9.2 AL023806.1 ARHGAP28 DDHD1 CFAP221 ZNF433 SHISA9 RP11-536C10.3 AKR1B15 RP11-47I22.4 EFCAB3 ZSCAN30 TRIM4 AL136097.1 IQCF3 CFAP70 RP11-484L7.2
PLEKHA5 ZNF141 FBXO24 SCART1 MPPED2 TECRL ALG11 RP11-646I6.3 ZNF439 CLN5 TTC7B MAGI2 RNASEL SLFN12L CCDC122 WHAMMP3 CCDC125 HYDIN HLA-DQA1 GADL1 LINC00680 POU5F2 C4BPB SLC35F4 TPRXL
TPTEP1 WTIP ZNF562 ARHGEF9 KCNV1 STK33 MYLK3 RPL3L RP1-76C18.1 KANSL1L MLYCD ZNF154 SHC4 RP11-1023L17.1 FGF13 EPPIN SLC22A25 BAZ2B AC000367.1 CFAP92 CFLAR RP11-9J18.1 ZNF519 ZNF470 ZNF736
ADGB SULT1C5P FBXO25 RPAP2 FAM228B ASB4 FAM135B ZNF333 C12orf60 PATE4 KIAA2012 ZNF667 SUMF1 CCDC144NL ZNF605 APOL4 FYB2 SERTAD4BP UTS2B DELEC1 POC1B ZNF37BP FNTA ZNF780A ARSD
SPEF2 INO80C L3MBTL1 KATNAL2 LCLAT1 ZNF785 FAM153B KYNU NPAP1 AC009060.1 USP6 RGSL1 TFPI PTPRVP GTF2IRD2B CYB5R4 RP11-504P24.3 SPPL2A CDKL5 NAIP MYORG SDCCAG8 SKINT1L GALR1 TCAF2
AC008072.1 GTF2IP7 MROH7 FPGT-TNNI3K PUS7L TPM3P9 UNC80 VNN3P CCDC91 KLRD1 POTEC RALGPS1 LONP2 CATSPERB CSTPP1 ZNF320 EFCAB5 RPS4XP5 TPCN2 ANKRD20A3P SRD5A1 KRABD5 CCDC148 TBCK LHFPL5
ZNF160 LECT2 GCSAML ZNF542P PIK3C3 EML6 ZNF814 RP11-15J10.8 FAM241A ZNF124 KIAA1328 ZC3H6 CHRM5 NUDT9 ABCC9 ZNF528 CCDC90B ZFP14 OR11A1 FCRL3 DIP2C-AS1 RP11-726G1.1 SMIM8 ZNF19 FAM231D
RP11-619A10.1 CROCCP3 ZNF321P PFN1P2 LIMD1 KCNB1 ZNF788P CSMD3 B3GAT1 ZNF43 CA5B MTHFD2L AC002429.5 ATP9B SNX18P3 WFDC1 TESPA1 NPIPB4 AC004076.7 FCRL5 ZBED5 CHP2 RRN3P3 ITPRID1 ASPA
ACTR3C OLA1P3 C4orf17 MIPOL1 CCDC171 CYB5R5 FSIP2 CYP3A5 KLF8 TTC6 RDH16 AC068279.3 LINC02898 NFX1 ZNF69 DET1 SIGLEC8 ZNF33B ATP5F1AP10 SLC38A6 WHAMMP2 FMO5 RP11-526A4.1 SUCLG2P4 REL
